Organism: Homo sapiens
Source: Enrichr library Rare Diseases AutoRIF Gene Lists
Set type: genes associated with a disease
Resource: https://amp.pharm.mssm.edu/geneshot/

Genes (102):
APC BCR GAL BAX SHBG PDE11A HSD11B1 RHO MC4R MKI67 NODAL PRKN CRP VWF PRKAR1A GIP KIT CYP11B1 CRH MARCO FH MSC CYP11A1 ARMC5 AGA
RAN USP8 PDE8B VHL NPY HSD3B2 RET SRI PPID PTS CYP19A1 GHRH NUCLEOLIN TNF CD4 REN CYP3A5 GIPR HSD11B2 DBP CORT ACE MTOR POLE AVP
MC2R CYP11B2 HBA1 MAL LPL PTH DST NR5A1 TTPA ITCH EGFR IL10 SMS SSTR2 TRH C2 PRL TP53 NSF CYP17A1 AFP CYP21A2 CTNNB1 IGF1 GAN
BAD PCNA POMC CYP3A4 CGA IGFBP3 CEACAM5 PIP TG ANG KY SST MEN1 ACCS TLE5 HP OAT BID NR3C1 PRKACA TYR VIP GNAS KCNJ5 ARC
STAR GLA

Gene set: Cushing's syndrome
